Organism: Homo sapiens
Source: miRecords validated targets

Validated targets (1):
- VHL (von Hippel-Lindau tumor suppressor): PMID 19336759

microRNA: hsa-miR-92-1
